# T regulatory cells

Organism: Homo sapiens
Source: PanglaoDB
Organ: Immune system
Germ layer: Mesoderm

Canonical markers (13):
IKZF2, ENTPD1, IL2RA, ITGAE, MAF, LRRC32, ITGB8, CD4, FOXP3, IL10, FOLR1, CTLA4, IL1R1

Other markers (8):
- TNFRSF4 (TNF receptor superfamily member 4)
- TNFRSF18 (TNF receptor superfamily member 18)
- CNGB1 (cyclic nucleotide gated channel subunit beta 1)
- CCR4 (C-C motif chemokine receptor 4)
- SELL (selectin L)
- IZUMO1R (IZUMO1 receptor, JUNO)
- NT5E (5'-nucleotidase ecto)
- LAG3 (lymphocyte activating 3)
